Disease: retinitis pigmentosa 86
Species: Xenopus tropicalis
Database: Alliance of Genome Resources disease annotations
Description: A retinitis pigmentosa characterized by night blindness followed by progressive narrowing of visual fields and decline in visual acuity that has material basis in mutation in the KIAA1549 gene on chromosome 7q34.
Identifier: DOID:0112143
Synonyms: RP86
Parent terms: is a autosomal genetic disease; is a retinitis pigmentosa
Evidence codes: IEA electronic annotation

Associated genes (1):
- LOC116409447 (UPF0606 protein KIAA1549-like): implicated via orthology, IEA based on KIAA1549 (Hsa)
